Organism: Homo sapiens
Source: GenCC gene-disease validity submissions

Genes (1):
- SAT1 (spermidine/spermine N1-acetyltransferase 1): limited (x-linked, ClinGen) PMID:35977808

Disease: pediatric systemic lupus erythematosus
Identifier: MONDO:0019725
